Organism: Homo sapiens
Source: Harmonizome dataset CCLE Cell Line Proteomics
Set type: cell line
Association: gene-cell line associations by differential expression of genes across cell lines
Measurement: protein expression by mass spectrometry

Genes (356):
RAB24, TMEM87B, IFIT3, EPC2, CMBL, QSER1, KDM4B, SRR, EXOG, BLOC1S4, MICAL3, RPP14, COX19, EIF1AD, KCMF1, RUSC1, MFSD12, TNFAIP3, POLD3, TXNDC17, IKBIP, RAB3IL1, USP33, PFDN2, ARSA,
PIK3CD, AKAP6, CDIPT, TAGLN, GIT2, CCDC9B, PABIR2, OBI1, PIP4K2C, TRIT1, SLPI, ZYG11B, NTAQ1, KDELR3, ZCCHC7, ZHX2, ATG4A, RPS21, DDA1, GDE1, MEST, TLR9, ESF1, USP40, RAPGEF2,
OAS2, CAPZB, CLASP1, RBX1, DNMT1, TXNDC11, ANK1, KIF4B, RCAN3, LARP1B, DUSP23, NFKB2, TRRAP, CTDSPL2, EPS8L3, TXN2, ACADM, COQ7, SULT2B1, DHX8, CA12, UBTF, RAN, SLC35C1, SART1,
RASA1, METTL26, PIF1, GTPBP1, KIF1B, MYD88, EBNA1BP2, SUPT5H, MACO1, FRRS1, PICK1, PLAT, AP1S2, ZMIZ2, EPS8L2, PRSS8, AFAP1L2, RCC2, CREBBP, ZBTB9, CD58, CASP5, SLC35F6, PPM1F, TXNIP,
ENAH, PUM2, CZIB, CORO6, GLYR1, HLA-C, CETN3, VAMP3, ITCH, MGP, OGFR, TMEM87A, USF1, TESC, RIOK2, PARP2, EP300, PIBF1, DES, MSLN, HECTD4, ABCF1, MAGI3, NECTIN3, RPLP0,
FLRT3, FER, CTNNBL1, FAM221A, ZDHHC20, HCCS, MRC2, S100A14, TSPYL5, CRYZ, RGP1, MRPL21, FGD3, PLD2, RRBP1, MICALL2, GMEB1, WDR70, ZNHIT2, CCN1, STEAP4, CAMK4, ARHGAP32, URI1, ZNF281,
NUDT4, PACSIN1, ARIH1, OPTN, ARL6, BIN1, SRCAP, LTA4H, FAM193A, RBM25, MNAT1, CHCHD7, HDAC6, PET117, SH3BGRL2, ALYREF, GDPGP1, NOL4, BRD8, SCD5, GLUD1, EIF2AK2, ZNF622, MBNL1, NUP43,
CLU, SERPINB8, HECTD3, HNRNPA0, POR, FUCA2, CDS1, ZNFX1, PEAK1, FCGRT, NEFH, PHF20, MYO9A, SMG9, UBE2D4, LY75, NT5C3B, TRIM38, HUWE1, DNTTIP2, ARFRP1, LONP2, LETMD1, ESCO1, EIF3M,
CNOT1, FBL, GIPC1, POLR2I, EIF4A3, MYLK, ATAD2, SQSTM1, SCO2, PHIP, HACL1, IRGQ, TCAF1, S100A11, CDC42BPB, SLC9A6, RASSF5, LYRM7, CNOT3, WDR83, CNPY2, TRIM56, SYBU, ENOSF1, INSL3,
PPIC, PCIF1, MAP7D1, ANKRD52, EEF1AKMT1, EEA1, CRTC3, COL5A1, CAMSAP2, ERI3, NAT10, CLN6, PUF60, NFKB1, RBM28, ITGA6, BIRC2, ATG13, SCN11A, ATP9B, GMPPA, TEX2, SELENOO, TRAPPC8, TAOK2,
TMED8, SPAG1, ILF2, NAGA, BOP1, GYG1, PSME4, ZNF845, RPA2, TRIP10, CRTC1, RPS19, ACYP2, SNX18, NDRG3, PLEC, HERPUD2, HSPBP1, TOM1, C1orf122, ELMO2, LZTS2, DCBLD1, TPM1, FZD6,
MAP7D2, KCTD18, TIMELESS, GUSB, FSD1, BORCS8, GNB4, HLA-A, LRRC8A, RACGAP1, DSC2, CARS1, GPX1, PPP1CC, TOM1L2, UQCRC1, RARS2, CLTC, OSTF1, AARS2, ACTN4, SEC13, SRSF5, RCN2, MRI1,
CIP2A, GGA2, CFAP36, COG6, PLEK, TCHH, ACAP1, ELL, SNAP25, MPHOSPH10, ZC3H7B, CFAP100, DLAT, SPTBN2, PPID, SLC25A21, DNMBP, CEBPB, SCFD1, DMXL2, MECR, ELOB, RNMT, SHC1, SARS2,
RPS13, RPL6, PHACTR4, CYB561A3, NHLRC2, PKP4, CCAR1, SERPINB9, ACAD11, ELOVL1, CLPB, PSMB10, TPX2, LPXN, SYP, GET3, CROCC, THBS2, PCNX3, KHDRBS1, KRT84, MED1, RIPOR1, RIOK1, COL6A3,
SMARCC2, ACAA2, MGAT5, IMPDH1, NIPSNAP3B, SLC31A1

Gene list: LK2_LUNG
Lung Squamous Cell Carcinoma cell line (Cancer Cell Line Encyclopedia)
Link: https://depmap.org/portal/cell_line/LK2_LUNG
